Gene set: MP_DECREASED_GLYCINE_LEVEL
Species: Mus musculus
Database: MSigDB 2026.2.Mm, Mammalian Phenotype Ontology
Description: reduction in the amount of glycine, the simplest (and the only achiral) proteinogenic amino acid that has a single hydrogen atom as its side chain
Exact source: MP:0030659

Members (7):
Acads, Aldh1l1, Aldh7a1, Dao, Pdxp, Slc25a32, Slc38a4
